Regulator: FOXC1 (forkhead box C1)
Species: Homo sapiens
Database: RegNetwork

Targets (410):
ABCA1, ACKR4, ACTG1P20, ADGRF4, AFDN-DT, AKT1S1, ALOXE3, ALPL, AMMECR1, ANKRD34C, ANO1, AP4M1, APLNR, ARHGAP24, ARHGAP45, ARID1B, ARID5B, ASF1A, ATG13, ATOH8, ATP13A5, ATP2B1-AS1, AUH, BACE2, BBS10,
BEST2, BGLAP, BMP2, BRAF, BTC, BUB3, C1QTNF1-AS1, C1QTNF7, C4BPA, C9orf85, CA10, CACNA1C, CAP1, CASC8, CASTOR1, CCDC116, CCDC157, CCDC28A, CCDC88A, CCN1, CCN2, CCNT2-AS1, CD68, CD96, CDH10,
CDK19, CDK5R2, CDKN1A, CDKN2C, CFL1P1, CHD1, CHD6, CHL1, CIRBP-AS1, CKMT1A, CKMT1B, CKS1B, CLEC11A, CLVS1, CNBP, CNOT6L, CNPPD1, COL13A1, COL27A1, COLEC10, CPEB4, CPNE1, CPSF4L, CPXM2, CR2,
CRAT, CRBN, CRCT1, CRTC2, CSNK1D, CSRP2, CTSF, CTSV, CYP24A1, DAB2, DBI, DCAF16, DCN, DCP2, DDX55, DDX56, DEDD, DENND2C, DIO2, DLC1, DMRT1, DMRTA2, DNAJA4, DNAJB12, DNAJB7,
DPYSL4, DRAP1, DRD3, DRG1, DRGX, DTNA, DVL2, EAPP, ECT2, EFNA5, EHBP1L1, EIF4A1, EMSY, ENPP2, ESAM, ETV1, FAM13A, FEN1, FEZF1-AS1, FGB, FGD6, FGF19, FIGN, FILNC1, FOXG1,
FOXO1, FOXP2, FOXP3, FRRS1L, GALNT3, GBX2, GKN1, GLB1L, GLDN, GPR34, GRAMD2A, GRB7, GRIK1, GRIN3A, GRPR, GTF2IRD2B, HAND2-AS1, HAVCR2, HDGFL1, HELT, HIVEP3, HMG20A, HMGB1, HOTAIRM1, HOXA10-AS,
HOXA11-AS, HOXC12, HOXC4, HR, HSF2, ICAM5, IMPDH1, IP6K2, IRS2, ITGB6, JAM3, KAT5, KAT6B, KCNJ11, KDM6A, KIAA0586, KIRREL3, KLF9, KRTAP16-1, KRTAP8-1, LAG3, LAGE3, LCAT, LDHAL6B, LEF1,
LEP, LHFPL1, LHX6, LIN52, LINC00261, LINC00343, LINC00674, LINC01569, LINC01625, LINC01913, LINC03103, LMBR1L, LMO3, LOC100130880, LOC100240735, LOC100287010, LOC100506422, LOC339529, LOC642366, LOC729970, LOHAN2, LRG1, LRTM1, MACROD1, MAF,
MAN1A2, MAP4K5, MAPKBP1, MARCHF3, MAZ, MBTPS2, MECOM, MED8, MEIS2, MEX3B, MGA, MID1, MIR103B1, MIR1247, MIR132, MIR1469, MIR18B, MIR19B2, MIR2053, MIR20B, MIR21, MIR212, MIR3158-1, MIR3197, MIR320C1,
MIR363, MIR3668, MIR423, MIR4258, MIR4270, MIR4529, MIR4680, MIR4762, MIR548F1, MIR548Z, MIR5584, MIR568, MIR760, MIR769, MIR9-3HG, MIR92A2, MIRLET7A2, MKX, MMS22L, MNT, MPDU1, MPZL3, MRGPRF, MSMB, MTCL3,
MXI1, MYBPHL, MYCNOS, MYH3, NAB1, NADK2, NCAPH2, NCK2, NCKAP5, NEO1, NFATC1, NFE2L2, NIPAL2, NIPBL, NKX1-2, NMS, NPAS3, NPC1, NPR3, NR2F2, NSRP1, NTN1, OGFOD1, ONECUT2, OPCML,
OR51I1, OR8B4, ORC4, OST4, OTOP2, OTUD1, PACS1, PAIP2B, PCDHA3, PCGF5, PCNT, PCSK1, PIK3R5, PLD5, PPP2R3A, PPP3CA, PRAF2, PRDM1, PRDM11, PREX1, PROX1, PRR34, PRRT3-AS1, PRSS8, PSMA3-AS1,
PSMB1, PTCH1, PTPN5, PTPRG-AS1, PTPRM, PTPRR, QRICH1, RETREG1, RGS1, RGS4, RHOBTB3, RNF220, RPS25, RPS4X, RSKR, RTL1, RTL9, RUNX1T1, S100G, SALL1, SAMD14, SAMD3, SAT2, SCARNA1, SCARNA5,
SCML1, SCRN3, SEC62, SEMA3D, SENP8, SEPTIN9, SERBP1, SERTAD1, SETBP1, SFTPC, SH3D19, SH3GL3, SHOX2, SKAP1, SLC25A14, SLC39A8, SLC43A1, SLC7A2, SLEAR, SMAD7, SMARCC1, SMG6, SMPD3, SMURF2, SNORA14B,
SNORA48, SNORA70E, SOCS2-AS1, SP6, SP8, SP9, SPATA13-AS1, SPINK5, SPRY2, SPRY3, SQSTM1, SRM, SRP68, ST8SIA4, STIM2, STX18-AS1, SYBU, TAFA4, TANK, TASOR, TCERG1L, TCF4, TET3, TFAP2A-AS1, TFB2M,
TFEC, THAP3, THSD7A, TIAM2, TM2D3, TMCC1, TMEM209, TMEM94, TOMM20, TOX, TRHDE, TRIM23, TRPC4, TTBK2, TTR, TUBA4B, TXNDC12, TXNIP, UBALD2, UBE2E3, UGT2A2, UNC80, VPS35, WDR46, WNT5A,
WWP1, XPO7, ZBTB20, ZBTB40, ZMIZ1, ZNF362, ZNF438, ZNF536, ZNF687, ZSWIM4
